Organism: Drosophila melanogaster
Source: Alliance of Genome Resources curated wild-type expression

Genes expressed here (1):
- fru (fruitless): (adult stage, in situ reporter) PMID:20832311

Structure: adult fruitless aIP-b (female) neuron
Adult female fruitless neuron that develops from neuroblast VLPa1 (Ito et al., 2013; Yu et al., 2013). There are approximately 20 of these cells per hemisphere (Cachero et al., 2010).
Identifier: FBbt:00110433
Synonyms: female aIP-b neuron
Parent terms: is a adult fruitless aIP-b neuron; part of female organism
